Gene set: TG(18:1(11Z)/20:5(5Z,8Z,11Z,14Z,17Z)/20:4(8Z,11Z,14Z,17Z))
Species: Homo sapiens
Database: Harmonizome dataset HMDB Metabolites of Enzymes
Link: http://www.hmdb.ca/metabolites/HMDB49634
Set type: metabolite
Association: protein-metabolite associations by manual literature curation
Measurement: association by literature curation

Genes (34):
- APOA1 (apolipoprotein A1)
- APOA4 (apolipoprotein A4)
- APOA5 (apolipoprotein A5)
- APOB (apolipoprotein B)
- APOC3 (apolipoprotein C3)
- APOE (apolipoprotein E)
- CD36 (CD36 molecule (CD36 blood group))
- CEL (carboxyl ester lipase)
- CES1 (carboxylesterase 1)
- CETP (cholesteryl ester transfer protein)
- CPT1A (carnitine palmitoyltransferase 1A)
- CPT1B (carnitine palmitoyltransferase 1B)
- CPT2 (carnitine palmitoyltransferase 2)
- DGAT1 (diacylglycerol O-acyltransferase 1)
- DGAT2 (diacylglycerol O-acyltransferase 2)
- LIPA (lipase A, lysosomal acid type)
- LIPC (lipase C, hepatic type)
- LIPE (lipase E, hormone sensitive type)
- LIPF (lipase F, gastric type)
- LIPG (lipase G, endothelial type)
- LPL (lipoprotein lipase)
- MGLL (monoglyceride lipase)
- MOGAT1 (monoacylglycerol O-acyltransferase 1)
- MOGAT2 (monoacylglycerol O-acyltransferase 2)
- MOGAT3 (monoacylglycerol O-acyltransferase 3)
- MTTP (microsomal triglyceride transfer protein)
- P4HB (prolyl 4-hydroxylase subunit beta)
- PLB1 (phospholipase B1)
- PNLIP (pancreatic lipase)
- PNLIPRP1 (pancreatic lipase related protein 1)
- PNLIPRP2 (pancreatic lipase related protein 2 (gene/pseudogene))
- PNPLA3 (patatin like domain 3, 1-acylglycerol-3-phosphate O-acyltransferase)
- PNPLA4 (patatin like domain 4, phospholipase and triacylglycerol lipase)
- SLC27A1 (solute carrier family 27 member 1)
